GO term: autophagosome membrane docking
Species: Macaca mulatta
Database: Gene Ontology annotations
Description: The initial attachment of an autophagosome membrane to a target membrane, mediated by proteins protruding from the membrane of the vesicle and the target membrane. Docking requires only that the two membranes come close enough for these proteins to interact and adhere.
Identifier: GO:0016240
Synonyms: autophagic vacuole docking
Parent terms: is a organelle localization by membrane tethering; part of autophagosome maturation
Aspect: biological process
Evidence codes: IBA biological aspect of ancestor; IEA electronic annotation

Genes annotated directly (1):
- ATG14 (autophagy related 14): involved in, IBA; IEA

Genes annotated directly: involved in, IEA (4):
- ATP2A2 (ATPase sarcoplasmic/endoplasmic reticulum Ca2+ transporting 2)
- STX17 (syntaxin 17)
- VAMP8 (vesicle associated membrane protein 8)
- VMP1 (vacuole membrane protein 1)
